# MP_ABNORMAL_MAXILLARY_ZYGOMATIC_PROCESS_MORPHOLOGY

Organism: Mus musculus
Source: MSigDB 2026.2.Mm, Mammalian Phenotype Ontology

any structural anomaly of the rough triangular eminence situated at the angle of separation of the anterior, zygomatic, and orbital surfaces; in front, it forms part of the anterior surface; behind, it is concave, and forms part of the infratemporal fossa; above, it is rough and serrated for articulation with the zygomatic bone; below, it presents the prominent arched border which marks the division between the anterior and infratemporal surfaces

Members (5):
- Ostm1 (osteopetrosis associated transmembrane protein 1)
- Fgfr3 (fibroblast growth factor receptor 3)
- Foxc1 (forkhead box C1)
- Trps1 (transcriptional repressor GATA binding 1)
- Rspo2 (R-spondin 2)

Exact source: MP:0030302
